Gene group: Atg8/12 activating enzymes (ATGAE)
Species: Drosophila melanogaster
Database: FlyBase gene groups
Identifier: FBgg0001230
Parent terms: subgroup of E1 ubiquitin-like activating enzymes (E1)

Members (1):
- Atg7 (Autophagy-related 7)
